regulation of stem cell proliferation (GO:0072091)
Homo sapiens, miEAA, GO Annotations indirect mature

microRNAs (385):
hsa-let-7a-2-3p, hsa-let-7a-3p, hsa-let-7a-5p, hsa-let-7b-3p, hsa-let-7b-5p, hsa-let-7f-1-3p, hsa-let-7g-3p, hsa-miR-100-3p, hsa-miR-103a-2-5p, hsa-miR-103a-3p, hsa-miR-106a-3p, hsa-miR-106a-5p, hsa-miR-106b-5p, hsa-miR-107, hsa-miR-10a-3p, hsa-miR-1178-3p, hsa-miR-122-5p, hsa-miR-1228-3p, hsa-miR-1237-3p, hsa-miR-124-3p, hsa-miR-1245a, hsa-miR-1248, hsa-miR-125a-3p, hsa-miR-126-5p, hsa-miR-127-5p,
hsa-miR-1271-5p, hsa-miR-1277-5p, hsa-miR-128-3p, hsa-miR-129-5p, hsa-miR-1295a, hsa-miR-1304-3p, hsa-miR-1306-5p, hsa-miR-130a-3p, hsa-miR-130a-5p, hsa-miR-130b-3p, hsa-miR-1321, hsa-miR-1343-3p, hsa-miR-135a-5p, hsa-miR-135b-5p, hsa-miR-138-2-3p, hsa-miR-138-5p, hsa-miR-139-5p, hsa-miR-141-3p, hsa-miR-143-5p, hsa-miR-1468-3p, hsa-miR-148a-3p, hsa-miR-148b-3p, hsa-miR-149-3p, hsa-miR-150-5p, hsa-miR-152-3p,
hsa-miR-153-5p, hsa-miR-15a-5p, hsa-miR-16-5p, hsa-miR-17-5p, hsa-miR-181a-5p, hsa-miR-181b-5p, hsa-miR-181c-5p, hsa-miR-181d-5p, hsa-miR-182-5p, hsa-miR-1825, hsa-miR-1827, hsa-miR-183-3p, hsa-miR-183-5p, hsa-miR-186-3p, hsa-miR-187-5p, hsa-miR-190a-3p, hsa-miR-193b-5p, hsa-miR-195-5p, hsa-miR-1976, hsa-miR-199a-3p, hsa-miR-19a-3p, hsa-miR-19b-3p, hsa-miR-200a-3p, hsa-miR-203b-3p, hsa-miR-208a-5p,
hsa-miR-208b-5p, hsa-miR-20a-3p, hsa-miR-20a-5p, hsa-miR-20b-5p, hsa-miR-2115-5p, hsa-miR-212-5p, hsa-miR-214-5p, hsa-miR-216a-3p, hsa-miR-218-5p, hsa-miR-219b-3p, hsa-miR-223-5p, hsa-miR-23a-3p, hsa-miR-23a-5p, hsa-miR-23b-3p, hsa-miR-23b-5p, hsa-miR-23c, hsa-miR-24-3p, hsa-miR-26b-5p, hsa-miR-27a-3p, hsa-miR-27b-3p, hsa-miR-300, hsa-miR-301a-3p, hsa-miR-301b-3p, hsa-miR-302a-3p, hsa-miR-302b-3p,
hsa-miR-302c-3p, hsa-miR-302d-3p, hsa-miR-302e, hsa-miR-302f, hsa-miR-3074-5p, hsa-miR-30a-3p, hsa-miR-30a-5p, hsa-miR-30b-5p, hsa-miR-30c-5p, hsa-miR-30d-3p, hsa-miR-30d-5p, hsa-miR-30e-3p, hsa-miR-30e-5p, hsa-miR-3119, hsa-miR-3121-3p, hsa-miR-3123, hsa-miR-3125, hsa-miR-3135b, hsa-miR-3140-3p, hsa-miR-3148, hsa-miR-3157-5p, hsa-miR-3159, hsa-miR-3160-3p, hsa-miR-3180-5p, hsa-miR-3182,
hsa-miR-3185, hsa-miR-323a-3p, hsa-miR-329-3p, hsa-miR-335-3p, hsa-miR-33a-5p, hsa-miR-3609, hsa-miR-3613-3p, hsa-miR-3614-3p, hsa-miR-362-3p, hsa-miR-3622a-3p, hsa-miR-3622b-3p, hsa-miR-3652, hsa-miR-3663-5p, hsa-miR-3666, hsa-miR-3667-3p, hsa-miR-3672, hsa-miR-3681-3p, hsa-miR-3686, hsa-miR-372-3p, hsa-miR-373-3p, hsa-miR-374a-5p, hsa-miR-374c-3p, hsa-miR-375-3p, hsa-miR-376a-5p, hsa-miR-378a-5p,
hsa-miR-381-3p, hsa-miR-382-3p, hsa-miR-382-5p, hsa-miR-383-3p, hsa-miR-3910, hsa-miR-3916, hsa-miR-3919, hsa-miR-3924, hsa-miR-3928-5p, hsa-miR-3934-5p, hsa-miR-3941, hsa-miR-3944-5p, hsa-miR-3977, hsa-miR-410-3p, hsa-miR-423-5p, hsa-miR-424-3p, hsa-miR-4252, hsa-miR-4270, hsa-miR-4272, hsa-miR-4279, hsa-miR-4284, hsa-miR-4294, hsa-miR-4295, hsa-miR-4297, hsa-miR-4312,
hsa-miR-4325, hsa-miR-4328, hsa-miR-4430, hsa-miR-4441, hsa-miR-4452, hsa-miR-4466, hsa-miR-4485-5p, hsa-miR-4487, hsa-miR-4504, hsa-miR-4528, hsa-miR-454-3p, hsa-miR-455-3p, hsa-miR-4634, hsa-miR-4635, hsa-miR-4639-3p, hsa-miR-4639-5p, hsa-miR-4668-3p, hsa-miR-4680-5p, hsa-miR-4684-5p, hsa-miR-4685-5p, hsa-miR-4686, hsa-miR-4698, hsa-miR-4709-3p, hsa-miR-4715-3p, hsa-miR-4720-3p,
hsa-miR-4722-5p, hsa-miR-4724-5p, hsa-miR-4727-5p, hsa-miR-4728-5p, hsa-miR-4729, hsa-miR-4731-5p, hsa-miR-4739, hsa-miR-4740-3p, hsa-miR-4746-3p, hsa-miR-4753-3p, hsa-miR-4756-5p, hsa-miR-4757-5p, hsa-miR-4760-5p, hsa-miR-4766-3p, hsa-miR-4768-3p, hsa-miR-4768-5p, hsa-miR-4769-3p, hsa-miR-4789-5p, hsa-miR-4793-3p, hsa-miR-4795-3p, hsa-miR-4796-3p, hsa-miR-4797-5p, hsa-miR-485-3p, hsa-miR-495-5p, hsa-miR-498-5p,
hsa-miR-5003-3p, hsa-miR-5007-3p, hsa-miR-5011-5p, hsa-miR-504-3p, hsa-miR-506-3p, hsa-miR-5089-5p, hsa-miR-509-3p, hsa-miR-511-3p, hsa-miR-512-3p, hsa-miR-516a-3p, hsa-miR-516b-3p, hsa-miR-5190, hsa-miR-519d-3p, hsa-miR-520a-3p, hsa-miR-520a-5p, hsa-miR-520b-3p, hsa-miR-520c-3p, hsa-miR-520d-3p, hsa-miR-520e-3p, hsa-miR-525-5p, hsa-miR-526b-3p, hsa-miR-539-3p, hsa-miR-544b, hsa-miR-548a-3p, hsa-miR-548a-5p,
hsa-miR-548ab, hsa-miR-548ad-5p, hsa-miR-548ae-5p, hsa-miR-548ah-5p, hsa-miR-548aj-5p, hsa-miR-548ak, hsa-miR-548am-5p, hsa-miR-548an, hsa-miR-548ap-5p, hsa-miR-548aq-5p, hsa-miR-548ar-3p, hsa-miR-548ar-5p, hsa-miR-548as-5p, hsa-miR-548at-5p, hsa-miR-548au-5p, hsa-miR-548av-3p, hsa-miR-548av-5p, hsa-miR-548aw, hsa-miR-548ay-5p, hsa-miR-548az-3p, hsa-miR-548az-5p, hsa-miR-548b-5p, hsa-miR-548bb-5p, hsa-miR-548c-3p, hsa-miR-548c-5p,
hsa-miR-548d-5p, hsa-miR-548e-3p, hsa-miR-548f-3p, hsa-miR-548f-5p, hsa-miR-548g-3p, hsa-miR-548g-5p, hsa-miR-548h-5p, hsa-miR-548i, hsa-miR-548j-5p, hsa-miR-548k, hsa-miR-548l, hsa-miR-548n, hsa-miR-548o-5p, hsa-miR-548p, hsa-miR-548t-5p, hsa-miR-548w, hsa-miR-548x-5p, hsa-miR-548y, hsa-miR-551b-5p, hsa-miR-558, hsa-miR-5580-3p, hsa-miR-5581-5p, hsa-miR-5582-3p, hsa-miR-5589-5p, hsa-miR-559,
hsa-miR-5689, hsa-miR-5692a, hsa-miR-5692b, hsa-miR-5692c, hsa-miR-581, hsa-miR-582-5p, hsa-miR-603, hsa-miR-6083, hsa-miR-6131, hsa-miR-619-5p, hsa-miR-624-3p, hsa-miR-630, hsa-miR-640, hsa-miR-6499-3p, hsa-miR-6506-5p, hsa-miR-6507-5p, hsa-miR-6511b-5p, hsa-miR-6513-3p, hsa-miR-6514-3p, hsa-miR-652-3p, hsa-miR-656-3p, hsa-miR-660-3p, hsa-miR-6732-5p, hsa-miR-6734-3p, hsa-miR-6744-3p,
hsa-miR-675-5p, hsa-miR-6752-3p, hsa-miR-6754-5p, hsa-miR-6778-3p, hsa-miR-6783-3p, hsa-miR-6785-5p, hsa-miR-6790-3p, hsa-miR-6791-3p, hsa-miR-6793-3p, hsa-miR-6794-3p, hsa-miR-6806-3p, hsa-miR-6807-5p, hsa-miR-6808-5p, hsa-miR-6809-3p, hsa-miR-6811-3p, hsa-miR-6811-5p, hsa-miR-6817-5p, hsa-miR-6821-3p, hsa-miR-6828-3p, hsa-miR-6829-3p, hsa-miR-6832-3p, hsa-miR-6833-3p, hsa-miR-6837-5p, hsa-miR-6843-3p, hsa-miR-6844,
hsa-miR-6847-3p, hsa-miR-6848-3p, hsa-miR-6859-5p, hsa-miR-6864-3p, hsa-miR-6866-5p, hsa-miR-6868-3p, hsa-miR-6869-5p, hsa-miR-6878-3p, hsa-miR-6883-5p, hsa-miR-6887-3p, hsa-miR-6890-3p, hsa-miR-6893-5p, hsa-miR-6894-3p, hsa-miR-7106-3p, hsa-miR-7113-3p, hsa-miR-7113-5p, hsa-miR-7158-3p, hsa-miR-7162-5p, hsa-miR-764, hsa-miR-767-3p, hsa-miR-7852-3p, hsa-miR-7977, hsa-miR-8054, hsa-miR-8055, hsa-miR-8061,
hsa-miR-8063, hsa-miR-8070, hsa-miR-8079, hsa-miR-8485, hsa-miR-877-5p, hsa-miR-93-5p, hsa-miR-940, hsa-miR-96-5p, hsa-miR-98-3p, hsa-miR-98-5p
